Organism: Danio rerio
Source: Alliance of Genome Resources disease annotations
Evidence codes: IEA electronic annotation

Associated genes (2):
- angpt2a (angiopoietin 2a): marker via orthology, IEA based on Angpt2 (Rno)
- wdr19 (WD repeat domain 19): implicated via orthology, IEA based on WDR19 (Hsa)

Disease: Caroli disease
A bile duct disease that is characterized by abnormal dilatation of the intrahepatic bile ducts.
Identifier: DOID:0050876
Synonyms: Caroli's disease; Carolis Disease
Parent terms: is a ciliopathy; is a choledochal cyst
